Organism: Homo sapiens
Source: Harmonizome dataset Klijn et al., Nat. Biotechnol., 2015 Cell Line Gene Expression Profiles
Set type: cell line
Association: gene-cell line associations by differential expression of gene across cell lines
Measurement: gene expression by RNA-seq

High expression (870):
MYH7B, HUS1, UTP4, VAC14, DDX19A, DHX38, EDC4, TRAF5, PDF, ZNF775, GFOD2, RFWD3, E2F4, TANGO6, MCM8, NKD1, NIP7, PCMTD2, PRMT7, NAE1, ACD, EEPD1, VAC14-AS1, NOP56, VPS4A,
COG8, PABIR2, COG4, CBFB, SNORD86, NOB1, EXOSC6, PLEKHB1, ASPSCR1, BRD7, PALD1, KCNQ1OT1, CENPT, NOTUM, SLX4IP, NUTF2, DDX19B, CENPN, TNS3, HDAC4, DHODH, SLC7A6OS, TIMELESS, SF3B3, KARS1,
SSRP1, CCDC86, TMPRSS5, MON1B, THAP11, PGAP2, ADAT1, C2CD5, STK38L, TMEM170A, PHAF1, GNL3L, SHLD2, GSS, ITPR2, CARS2, COLGALT2, SLC7A6, MRPS26, TFAM, ATMIN, LOC283922, PCBD1, FGGY, MTSS2,
WWP2, MPDU1, PFAS, POLR2A, MRPL38, NFATC3, LILRB3, FHDC1, DUS1L, FGD5, NOM1, DDX28, PSMF1, CASP2, NAT10, RANBP10, XRCC2, WDR74, CIAO2B, NOP2, ZNRF3, MPHOSPH6, KLHL25, SPNS2, LINC01134,
LOC284009, LOC100506458, ZC3HAV1L, TSR1, PRPF19, DHX33, CKLF, DDB1, TXNL4B, PSMD7, RRP8, HNRNPUL2, CKLF-CMTM1, MYO15B, C1QBP, IQCH, PRIM1, GPS2, REPIN1, RDH5, TSR2, GCSH, POLA2, SEPTIN7P2, NABP2,
SENP3, KIZ, CTRL, SLC12A7, INTS13, IPO11, IL17RB, SLC25A14, GOT2, UTP14A, ADISSP, PABPC1L, CTCF, CCAR1, LOC100133039, SNTB2, TERF2, HLCS, NKD2, LARGE2, FYN, KREMEN1, CAD, AIFM1, CSTF2,
POLA1, MCCC2, TNFRSF18, LCK, SNORD57, MSH3, HSD11B2, STK35, NPRL3, CMC2, CATSPER2, HNRNPH3, AP1G1, CHORDC1, SYCE1L, YWHAE, TMED6, FGFRL1, DNAJC9, ENKD1, DUS2, FGFR1OP2, ETNK1, WDFY2, CPSF7,
DKC1, DDIAS, SLC1A5, PRKAR1B, CRYBB2P1, LOC100506083, LYAR, CENATAC, TM7SF3, ASAH2B, DNA2, MRPL1, AXIN2, PCCA, MON1A, APEX2, NSUN5P2, MED21, SLC25A53, EIF5A, PRPF8, MRPL58, AMT, ESF1, MIP,
HNRNPUL2-BSCL2, THYN1, DDX21, KIAA0753, SENP1, SPTBN5, ATP6V0D1, PPID, SETD6, PARG, MTCH2, GEMIN4, SMC1A, ZNF777, TSEN54, HSP90AA1, PDGFA, BMS1, HIP1, PTPMT1, NCKIPSD, LRP5L, TTLL12, RAD52, EFNB2,
DNAH12, AGMAT, NFAT5, MYBBP1A, LYG2, IST1, IPO5, PDIA4, MRM1, GPR155, CARD9, HAUS7, PABIR3, ZNF326, PA2G4, HSPA12A, NCBP3, TRPV1, BCS1L, SELENOH, CDC25B, CHDH, RBM10, LYRM1, GNRHR,
TXNDC17, ORC6, LOC100506518, SLC38A5, TMT1B, SRR, GALNT7, PROZ, CCT6A, VGLL4, CLUH, SLC25A10, METTL16, MRM3, ARL4A, NAA40, SEMA3A, DDX12P, TCOF1, SNORD110, ITPA, AGBL2, CXorf38, C16orf46, B9D1,
WRAP53, ZNF589, WDR59, PELP1, LARP4, TAF1, MTMR1, EZH2, PANK1, RBM26, CGNL1, TMEM208, HDAC8, ROBO1, SCML1, ZNF703, RPAP3, SREK1, LRRC61, UPF3A, GAD1, ING5, NUP88, CDK6, PAICS,
S100A4, ARAF, IL23A, SPATA13, MED13, LOC100507395, TLE3, WASH2P, RBMX2, STEEP1, ZGLP1, CYB5D1, UBA1, ZFP1, PPWD1, CD4, ABCA15P, MYH3, CDKAL1, FKBP11, TRMT6, CRLS1, ZNF620, ZNF282, NONO,
NUDT4, CDHR2, ZNF786, ACTR3C, ZNF195, SNORA71C, SPINDOC, ARHGDIA, CHEK1, JAKMIP3, TAF6L, KDM4C, LAS1L, HEATR3, ATXN1L, THOC2, TIGD4, SLC26A6, RBM20, C11orf16, NUP160, ZFPM1, CCDC137, POLR2G, HNRNPU,
GGACT, GPER1, SIRT7, RPL23AP64, ZNF33B, RPAIN, GATD1, PHF6, WDR81, API5, SUPV3L1, ARMCX5-GPRASP2, BIK, CAB39L, WNK2, GSAP, NUP93, MRI1, RAD51D, CTDNEP1, SNORA51, ELP5, SRRT, CBX5, BDP1,
ATAD3A, RANGRF, ZNF346, IDE, ULK4, TSNAXIP1, GTF2IRD1, CTPS2, BRMS1, QTGAL, AIMP2, DPH1, AARS1, BRCC3, PRDM11, SBDSP1, PCID2, LOC171391, USP36, ANKRD26, NAXD, ST7, MAGT1, MAGI1, GLG1,
WFS1, RP9P, STOX1, SOAT2, SMARCC2, ACADVL, HSPA8, CMTR2, AAAS, NFE2, SNRPB, MANF, KANSL2, SAPCD2, ATP6V0E2-AS1, TUBA1B, MTA2, ZWINT, MGAT5, LRP5, PDPR, SRSF10, SHPK, JADE3, VIL1,
MRPS17, RBM41, AGBL3, VPS53, ZNF594, PARGP1, TXLNG, DDX11, PAXX, CHTF8, PLIN2, SMIM15, RUNX1, OSBPL3, PPP2R1B, IRAK1, ZDHHC5, ST7-AS2, COQ10A, LRP6, CCDC34, GLS2, TNFRSF1B, BLOC1S1-RDH5, CMTM1,
LAT, TIMCC, GPRASP2, COMTD1, PHF8, TRMT2B, MACROH2A2, MED17, MAVS, LMBR1, TMEM216, PRPS1, HNRNPM, IFT56, GGT7, CDC14A, ABHD2, PUS1, MTREX, MLKL, RPH3AL, SNORA56, DDRGK1, BCLAF3, SCLY,
NOLC1, ACRV1, HNF1A, FAR1, CYP20A1, NUDT13, SCARNA27, DEPDC1B, NSUN5P1, ST7-OT3, PDP2, CHST5, SF1, DLL4, NEU3, PLPP3, PCNA-AS1, ACCS, SLC25A35, CHAMP1, AURKB, AARSD1, SLC2A1-DT, SFXN2, ITFG2,
CHRNB1, PRR22, PHRF1, FGFR4, ACTR3B, WWOX, ENO3, ACTR5, TAF9B, C11ORF48, CACHD1, TRIM66, POM121, PCNA, FIBP, IFRD2, GHITM, CLSPN, ARMC6, CYB5R5, SUV39H1, ADAT2, CS, NDUFAF5, ZNRD2-DT,
NUP188, RBM4B, DDX27, SPOUT1, ZNF280C, KCTD14, RBM19, DDX42, CASS4, AMER1, TAS1R3, NFXL1, NT5C, DHX37, TIMM8A, GLB1L2, CCT6A2P, COPS7B, TEX30, ARGLU1, HSD17B10, ZNF512, TIMM22, CIAPIN1, APOO,
TRMU, STK32C, ELP1, VWA5B2, FTSJ1, ZNF343, DDX23, DCXR, PBDC1, NDUFB11, SERPINF1, NPFF, COA4, FXN, GPT2, NUP98, PGAM5, FUT4, ODC1, SART1, LOC100128288, TUBGCP3, BCL2L15, BLOC1S1, SNORA84,
ZPR1, RP9, HOMER1, UBE2D1, BCAR1, FANCD2, UTP20, TRMT61A, GJC2, SMARCD1, MCM3, SAAL1, LOC100293704, ATL1, YAP1, LRRC37A4P, APIP, LONRF3, MFNG, ZFYVE27, BIVM, HES6, RTKN, TMEM231, RASL10B,
CENPV, HUWE1, ZNF398, INF2, RRP9, NUDT21, RPS26, POLD3, CYB5B, METTL5, RASL11B, ZNRD2, SRPK3, GANAB, CGREF1, LOC100506730, DUS3L, TARDBP, PARD6A, FASTKD5, MIR3651, ALYREF, CFDP1, SUV39H2, LRRC34,
LOC100130428, PRAG1, EIF3B, MAP7D2, CENPO, TFCP2L1, NSUN5, LOC100506282, FAM199X, NUP205, NXF1, MRPL23, ARHGAP4, RBMX, ITGAE, DHX9, CILK1, HMGN5, ZNF81, TERF2IP, GMDS, KATNB1, SENP3-EIF4A1, UBE2F-SCLY, KIF9,
BMP4, C16orf86, GLOD4, GEN1, KMT2D, PLXNB1, TRAP1, ZNF202, UBN2, CD27, SERPINF2, RIPOR1, STAG3L2, MCAT, QDPR, PALS2, WDR77, MUTYH, CADPS2, ADSL, RRP1B, SCART1, GPRASP3, POLR3A, PTGDR2,
SMYD4, FASTKD3, PUS7, PDHX, IPO7, ABCF2, PDHA1, WNK1, OXR1, AFMID, EXOG, HSPD1, DCUN1D2, GNG4, FTSJ3, VPS26A, ESYT1, KYAT1, GPD1, SPATA33, CTC1, LSG1, MRPS16, RSRP1, MCM7,
FGF18, PCYT2, ESPL1, LANCL2, NUDC, AGAP6, HAUS5, SLC25A4, RAB30, KHK, EPHB2, PFN1, CD27-AS1, PLXNB3, EIF3C, SNORD43, CCDC51, NOL8, SCO1, DGKZ, MYRF, NCAPD3, ST3GAL2, ARG2, DDX10,
DCUN1D3, PAM, SSB, BMS1P4, PPM1G, MUC6, CMIP, ATAD3B, SAFB2, SEPTIN9, RRM1, SLC39A5, KAT5, RNASEH2C, SNORD56, SLC39A14, LIME1, P2RX5-TAX1BP3, LINC00630, POLR2C, RRP12, CEMIP, ANKRD10-IT1, KCNAB3, FUNDC2,
STAG2, CDKN1C, EPHB3, ADGRG4, VOPP1, RASGRF2, PDZD8, HIGD1B, ZDHHC9, ZNF19, LOC100652925, ZNF767P, CDK3, RPUSD4, DPH2, PDZD7, CELF1, MCM4, RAPGEF4, LOC100506302, CHCHD7, NDUFB2, ALG10, CSNK2A2, MRPL16,
FANCL, GPRIN1, WASHC3, SOX9, LOC257396, LOC100130950, HIKESHI, ATF1, LRRC45, UTP15, NUDT4B, SEH1L, NLN, ARHGAP18, ZNF37BP, UBE3D, ACAT1, ASPRV1, OGFOD1, CKAP5, DCAF1, FAM86B3P, FEN1, ZNF41, SNORD88B,
CA5BP1, NCR3LG1, GLYCTK, ITPRID2, YDJC, GUSBP15, CARMIL2, ACBD7, ZBTB18, RFC5, SRSF1, TROAP, PRPS2, LOC100653061, C15orf62, DOHH, PAAF1, VKORC1L1, LUC7L2, PIN4, CCDC82, DCLRE1C, PCED1A, SLC25A5, BSN,
LOC113230, HTATSF1, AGK, TMEM126B, RPGRIP1L, GAN, CCNB1, ARFGAP1, POP5, MKKS, TAF10, PITPNA, NSFL1C, MATCAP1, DYNLL2, C11orf58, RPGR, DYNC1LI2, WASHC2C, PANK2, RPA1, UQCC3, DCAF7, LRFN4, OGT,
DVL2, NKTR, PES1, DIXDC1, ITGA7, LOC100505870, SNRPB2, HCFC1, YY2, PRMT3, ENOX2, SNTB1, LINC00673, LUC7L, RFC2, GRK2, TPP2, NSUN2, RPUSD1, UPF3B

Low expression (692):
MIR2277, HERPUD2, PIM1, DIPK2A, PGRMC2, TMED3, CIMAP1B, LOC145837, WDR31, CRSP8P, MINAR1, HECA, ARB2A, PLEKHH3, CTSO, KLF7, NUCB1, LOC100132272, CCNI, ZNF304, STS, HBP1, FZD7, PUDP, ACTA1,
PI4KAP2, YPEL5, C6orf120, BBC3, FAM13A-AS1, LOC644762, ZNF548, PMM1, SEC24B, FAAHP1, PCAT6, GPR156, TLE1, C9orf72, ZBTB22, LOC439994, ZNF550, FAM13A, BNIP3L, FUT2BP, TRIM16L, INTS6L, SEPTIN7, ANKRD13C, LOC100289495,
CA13, RNF144A, EIF1B-AS1, UBE2H, DDX60, SYT15, RBM43, ANKRD13C-DT, MARK4, EFNA3, TRPS1, BLTP1, RAPGEF5, NAGS, HAPSTR1, GAB1, ZNF586, ZNF627, CBR3-AS1, CPM, UST, USP12, UBE2D3, PBXIP1, HGSNAT,
ITM2B, HHAT, MIR4750, RABAC1, NUTM2A-AS1, NCSTN, BSX, DCAF6, ARLN, GRID2IP, ATOSB, TRMT10A, RNF103, ADAP2, PIK3IP1, FRS2, MEF2D, ABTB1, KDM3A, CDK14, CARD14, PNRC1, TBC1D17, AGPAT4, DERL1,
MFSD8, TBX19, NFE2L2, USP27X, RGL2, PEX11B, TET2, TNFRSF11A, CIART, ATG9A, ZNF14, MBD5, MDFIC, PPARA, LPIN1, ST6GALNAC6, KRABD3, MEIOC, NECTIN3, CCNG2, FZD1, DUSP10, PRKAR2B, APH1A, GM2A,
TICAM2, KCP, RNF135, B4GALT1, SLC66A2, NUDT6, GDF9, TRIM69, ZNF239, SMAD4, ZSWIM4, HDAC5, RAB12, EIF1, RAB2A, SLC4A1, GALNT10, ABRACL, DNAJB14, ATP2B4, PBX3, CASTOR1, EGF, VPS28, SNORD46,
FAM47E, ADAM17, SS18, CPEB2, LOC401052, CD55, TBCC, BMF, CITED2, KCNN3, RAB3D, EIF4ENIF1, KDM5B, PDGFC, CLCC1, INSIG1, EFR3A, SERTAD3, LOC100130027, GREB1L, CPS1, LOC407835, RAB6B, BCL3, ZNF655,
PEX13, ORAI1, LINC00921, SMARCAL1, TMEM205, LDAF1, LINC01176, RELL1, MORN3, MARCHF2, SERTAD2, VPS4B, NYAP1, MIR3620, TSC22D4, ALCAM, SCLT1, PSMB1, NFIB, XYLT2, RAB38, NKIRAS2, ZNF426, UBE2W, MCL1,
IRAG1, MIR555, S1PR2, BBS7, YPEL2, ARK2N, SETD7, PSEN1, TMUB2, TMEM167B, SIAE, LOC646778, AGTPBP1, ZNF517, ATL3, GPR107, STK17B, PDE2A, DEMA1, CBR3, SLC25A44, RHOU, RAPGEF1, KLHL24, CACNA1G,
CDYL, EPS15, PRR14L, ERMARD, TMEM219, SNORC, KLF9, TMEM63B, CA11, MEAK7, RHBDL2, ZNF624, RN7SL1, NUCKS1, RPL17-C18orf32, GPR176, GABARAPL1, REPS2, CDKN1A, HPSE, PLAAT4, EPAS1, AGO4, PIERCE2, PPM1E,
NOTCH2, PHF13, FXR1, C19orf12, GLO1, FZD2, DENND10, ALDH3B2, ANGPTL4, SHISA5, RTL8B, UFM1, TMEM131, OSTC, CCPG1, TIGD2, USP27X-DT, FBXL20, ZNF217, YIPF3, ZFTRAF1, GRAMD1C, C18orf32, ASB7, TRAPPC8,
RAB27B, KYAT3, SMIM14, BBS12, FAM120B, MGLL, CALCOCO2, GNS, NDST1, RGS10, PBX1, ZNF599, GBP3, CDKN1B, TSC22D2, ARHGAP30, TFG, GRINA, CCDC181, SYNGR3, FOXN3, JUNB, EFNA4, IL15, FAM184A,
RNF11, IER3IP1, COMT, ACVR1, GYS1, KLHL13, LTBP1, BLVRB, NIBAN1, SMAD5, LDLRAD4, ULK1, SELENOT, PPP2R3A, TMEM229B, ATF6, NR3C1, DHX58, CTSK, MIR4761, HERC5, PARD6G-AS1, FGF2, LOC390937, PGGHG,
SH3YL1, FBXO11, KIAA0513, ALS2, MOB3C, SLC26A11, CBLN3, TLE2, PIP5KL1, FUZ, FBXL19, TNFAIP1, DAPK1, SUSD5, EIF4E3, SUCO, ACSF2, CCR10, FBXO15, RNF7, TRANK1, PPCS, TMEM203, BTG3, TMEM179B,
UBE2L6, DDR2, LRP10, SGSH, NR1H2, DCTN4, GLDC, CD79A, N4BP2L2, SLC39A6, ATG16L2, SMAD2, SLC41A3, TLR1, UBL7, RNF19A, TFEB, TNFSF13B, CSF1, BSDC1, ATP6AP1L, SYDE2, LOC643072, RNF139, RGS20,
INPP4B, ELF2, LOC100506870, MYL5, MRPS21, CPNE5, UBAP1, HLA-E, WWP1, FAR2, BACH2, EGFR, RBAKDN, IRF2, APPL2, CEP63, TRIM34, CLDND1, LAMTOR3, HECTD2, CHSY1, ANGPTL6, PIGZ, ACSS1, UBC,
TLE4, FRA10AC1, TSHZ1, TTC13, PPP1R3B, HMG20B, DPYD, CHAD, ZFAND5, SAP18, CRTC2, ASPHD2, PRKCE, APOLD1, TANK, DNAAF4-CCPG1, COXFA4L3, CLIP4, RALGPS2, NOTCH2NLA, LOC400099, MGAT4A, STAT3, PNPLA8, CTBS,
SLC1A1, PANX2, NDRG1, TMEM170B, TRIM6-TRIM34, ZNF300, ERLEC1, PRKCH, ABHD5, IGIP, ZNF565, AKT1S1, PIP5K1A, PHLDB2, GBP1, SNURF, ARL8A, PIK3C3, TBCK, ASAP1, SNRPN, LAPTM4A, YIPF5, TOGARAM1, SIPA1L2,
ST3GAL5, NPC2, DBP, PTPN9, GOLGA5, POLR3C, TP53INP2, LOC100289361, APOL4, METRNL, GPAA1, RAP1GDS1, TBC1D4, TAPBP, LOC728752, GRAMD4, SCOC, TXNL1, COL5A2, FOXH1, TBC1D9, ID3, FEZ1, SLC26A4, ST6GALNAC2,
FNBP1, FOXD2, EXT1, CFL2, UNC50, ABCA12, LIMCH1, RHOQ, SLC49A3, CKAP4, TNIP1, TMEM18, ELAC1, MIA3, GOLGA4, ZNF85, WDR26, LINC01547, EPG5, SLC25A30, PHF1, LYRM9, CFAP45, ZNF773, MFAP3,
FBXO32, DORIP1, ABHD4, DCAF8, GSK3B, CTIF, GRIP1, ZNF585B, SWT1, ZFR2, SLC2A8, CSF1R, WDFY3, FBXL5, STK3, HIVEP1, EFNA5, ZNF137P, SPHK1, KCTD1, CLSTN1, PGCKA1, TMEM65, CASP10, CTSF,
CYB5R1, PSAP, COX7A2L, DDIT4, TMEM217, SPOPL, MARCHF7, DNAJC27-AS1, TP53I13, SERINC1, MAMSTR, SEC24D, TMEM51-AS1, ITGAM, COL4A4, ASAP3, RGS9BP, BNIP3, TIPRL, SDCBP, FAM107B, OCEL1, KIAA1328, SOCS5, ZDHHC18,
FOXN3-AS1, KCTD18, SGK1, SNAPC2, PDE6B, LOC100506207, RPS17, MAPK3, METTL14, C2orf76, ZCCHC2, RIT1, SDHAF4, TMEM8B, MVB12B, SEC22A, MUL1, IFT70B, CYTH2, SESN2, NDUFC1, RGS5, TMEM225B, ZDHHC7, KMO,
SH3BP5L, GPR137C, MAP2, SPAG9, MIR4743, PJA2, ZSCAN30, PNRC2, TAB2, BOD1, SCARB2, TP53INP1, SCAPER, NHLRC3, FNDC3B, SEPHS2, CTBP1-DT, MAGI2, TCP11L2, BCL2L13, PPP2R5B, PPP1R3D, INSIG2, MTUS1, PDE5A,
CFLAR, LACTB, GOLGA2, ELOA-AS1, LOC100130547, TP53I11, MSMO1, COG3, ST3GAL1, AKAP11, VPS37D, STX12, FAM114A1, LTBP2, MBD2, ITPKC, FEZ2, PLPPR2, COG6, CPQ, DYRK2, MTMR6, MAN1B1, TWF1, KHDC1,
NAGLU, EMC2, TAX1BP1, CHRD, ZNF24, CCDC159, MIR4709, UBL3, SLC39A7, NAV3, LOC100129550, WASL, C1S, HAGH, OAZ2, NT5C1B-RDH14, FBXL17, NSMCE2, GTPBP2, SFT2D3, CREBRF, TBC1D22B, RELCH, MAP2K5, NFKBIA,
PPP3CA, LITAF, WSB1, TOMM7, ATF3, ANKRD50, TRAM1, PRICKLE4, PAN3, ZFAND3, RGMB-AS1, ZER1, SPOCK1, GSTM3, C1orf21, ATOSA, SPPL3, AUTS2, GAB3, NBPF10, KLHL36, ZIC2, PSTPIP1, CGAS, C4orf33,
FAM171B, ROBO3, PIAS3, RPS6KC1, SLC39A9, CRYL1, RXRB, LY6K, CYSRT1, SLC66A3, H3C4, FSTL1, NIPAL2, POLR1D, PARD3, GLIS2, TMX3

Set: SW 620
